Organism: Rattus norvegicus
Source: MSigDB C2, Enrichment Map gene sets
Note: members projected from human orthologs

Genes (31):
- Ccn1 (cellular communication network factor 1)
- Cd47 (Cd47 molecule)
- Col1a1 (collagen type I alpha 1 chain)
- Col1a2 (collagen type I alpha 2 chain)
- Col4a1 (collagen type IV alpha 1 chain)
- Col4a3 (collagen type IV alpha 3 chain)
- Col4a5 (collagen type IV alpha 5 chain)
- F11r (F11 receptor)
- Fbn1 (fibrillin 1)
- Fga (fibrinogen alpha chain)
- Fgb (fibrinogen beta chain)
- Fgg (fibrinogen gamma chain)
- Fn1 (fibronectin 1)
- Ibsp (integrin-binding sialoprotein)
- Itga2b (integrin subunit alpha 2b)
- Itgav (integrin subunit alpha V)
- L1cam (L1 cell adhesion molecule)
- Lama4 (laminin subunit alpha 4)
- Lamb1 (laminin subunit beta 1)
- Lamc1 (laminin subunit gamma 1)
- Pdgfb (platelet derived growth factor subunit B)
- Pdgfrb (platelet derived growth factor receptor beta)
- Plau (plasminogen activator, urokinase)
- Sdc1 (syndecan 1)
- Sdc4 (syndecan 4)
- Sphk1 (sphingosine kinase 1)
- Spp1 (secreted phosphoprotein 1)
- Tgfbr2 (transforming growth factor, beta receptor 2)
- Thy1 (Thy-1 cell surface antigen)
- Vegfa (vascular endothelial growth factor A)
- Vtn (vitronectin)

Pathway: PID_INTEGRIN3_PATHWAY
